# neurohypophyseal hormone activity

Organism: Sus scrofa
Source: Gene Ontology annotations
Aspect: molecular function
Evidence codes: IEA electronic annotation

The action characteristic of a neurohypophyseal hormone, any of a family of structurally and functionally related nonapeptides that are synthesized as part of a larger precursor molecule comprising a signal peptide, the nonapeptide hormone, and a neurophysin.

Genes annotated directly (2):
- OXT (oxytocin/neurophysin I prepropeptide): enables, IEA
- AVP (vasopressin): enables, IEA

Identifier: GO:0005185
Synonyms: neurohypophysial hormone activity
Parent terms: is a neuropeptide hormone activity
